microRNA set: ASPH
Species: Homo sapiens
Database: miEAA, NPInter mature

microRNAs (151):
hsa-miR-106a-3p, hsa-miR-106b-3p, hsa-miR-1237-3p, hsa-miR-1253, hsa-miR-125b-2-3p, hsa-miR-126-3p, hsa-miR-1264, hsa-miR-1272, hsa-miR-1283, hsa-miR-1324, hsa-miR-137-3p, hsa-miR-140-3p, hsa-miR-141-3p, hsa-miR-142-3p, hsa-miR-143-3p, hsa-miR-148a-3p, hsa-miR-148b-3p, hsa-miR-152-3p, hsa-miR-155-3p, hsa-miR-15a-3p, hsa-miR-15b-3p, hsa-miR-16-1-3p, hsa-miR-16-2-3p, hsa-miR-1825, hsa-miR-186-3p,
hsa-miR-195-3p, hsa-miR-198, hsa-miR-2053, hsa-miR-20b-3p, hsa-miR-214-3p, hsa-miR-217-5p, hsa-miR-221-3p, hsa-miR-222-3p, hsa-miR-223-3p, hsa-miR-2355-5p, hsa-miR-25-3p, hsa-miR-298, hsa-miR-302a-3p, hsa-miR-302b-3p, hsa-miR-302d-3p, hsa-miR-302f, hsa-miR-3074-3p, hsa-miR-3117-3p, hsa-miR-3120-3p, hsa-miR-3121-3p, hsa-miR-3123, hsa-miR-3142, hsa-miR-3143, hsa-miR-3145-3p, hsa-miR-3146,
hsa-miR-3148, hsa-miR-3156-5p, hsa-miR-3158-3p, hsa-miR-3161, hsa-miR-3163, hsa-miR-3167, hsa-miR-3168, hsa-miR-3169, hsa-miR-3182, hsa-miR-32-3p, hsa-miR-320a-3p, hsa-miR-320b, hsa-miR-320c, hsa-miR-320d, hsa-miR-323a-3p, hsa-miR-329-3p, hsa-miR-335-3p, hsa-miR-338-3p, hsa-miR-34a-3p, hsa-miR-362-3p, hsa-miR-362-5p, hsa-miR-363-3p, hsa-miR-365a-3p, hsa-miR-367-3p, hsa-miR-370-3p,
hsa-miR-372-3p, hsa-miR-373-3p, hsa-miR-374a-3p, hsa-miR-377-3p, hsa-miR-378a-3p, hsa-miR-378b, hsa-miR-378c, hsa-miR-379-3p, hsa-miR-412-3p, hsa-miR-422a, hsa-miR-424-3p, hsa-miR-425-5p, hsa-miR-4267, hsa-miR-4280, hsa-miR-429, hsa-miR-4317, hsa-miR-4325, hsa-miR-4326, hsa-miR-4328, hsa-miR-433-3p, hsa-miR-448, hsa-miR-452-3p, hsa-miR-4676-3p, hsa-miR-486-3p, hsa-miR-488-3p,
hsa-miR-489-3p, hsa-miR-494-3p, hsa-miR-497-3p, hsa-miR-499a-3p, hsa-miR-507, hsa-miR-513b-5p, hsa-miR-520a-3p, hsa-miR-520b-3p, hsa-miR-520c-3p, hsa-miR-520e-3p, hsa-miR-520f-3p, hsa-miR-525-3p, hsa-miR-526b-3p, hsa-miR-545-3p, hsa-miR-548a-5p, hsa-miR-548b-3p, hsa-miR-548c-3p, hsa-miR-548d-3p, hsa-miR-548h-5p, hsa-miR-548i, hsa-miR-548j-5p, hsa-miR-548k, hsa-miR-548p, hsa-miR-548u, hsa-miR-548w,
hsa-miR-551b-3p, hsa-miR-557, hsa-miR-561-3p, hsa-miR-583, hsa-miR-584-5p, hsa-miR-613, hsa-miR-617, hsa-miR-624-3p, hsa-miR-628-3p, hsa-miR-633, hsa-miR-641, hsa-miR-657, hsa-miR-6866-3p, hsa-miR-6893-3p, hsa-miR-7-2-3p, hsa-miR-760, hsa-miR-761, hsa-miR-767-3p, hsa-miR-876-3p, hsa-miR-888-3p, hsa-miR-892c-3p, hsa-miR-9-3p, hsa-miR-92a-1-5p, hsa-miR-92b-3p, hsa-miR-93-3p,
hsa-miR-944
